microRNA set: identical protein binding (GO:0042802)
Species: Rattus norvegicus
Database: miEAA, GO Annotations indirect mature

microRNAs (108):
- rno-let-7a-5p
- rno-let-7b-5p
- rno-let-7c-5p
- rno-let-7d-3p
- rno-let-7d-5p
- rno-let-7e-5p
- rno-let-7i-5p
- rno-miR-1-3p
- rno-miR-100-5p
- rno-miR-101a-3p
- rno-miR-101b-3p
- rno-miR-106b-5p
- rno-miR-107-3p
- rno-miR-122-5p
- rno-miR-124-3p
- rno-miR-125a-3p
- rno-miR-125a-5p
- rno-miR-125b-5p
- rno-miR-127-3p
- rno-miR-129-5p
- rno-miR-132-3p
- rno-miR-133a-3p
- rno-miR-138-5p
- rno-miR-139-5p
- rno-miR-140-3p
- rno-miR-140-5p
- rno-miR-144-3p
- rno-miR-145-5p
- rno-miR-146a-5p
- rno-miR-150-5p
- rno-miR-151-5p
- rno-miR-15b-5p
- rno-miR-16-5p
- rno-miR-17-5p
- rno-miR-181a-5p
- rno-miR-181b-5p
- rno-miR-181c-5p
- rno-miR-182
- rno-miR-185-5p
- rno-miR-187-3p
- rno-miR-18a-5p
- rno-miR-195-5p
- rno-miR-199a-5p
- rno-miR-19b-3p
- rno-miR-200a-3p
- rno-miR-203a-3p
- rno-miR-208a-3p
- rno-miR-208b-3p
- rno-miR-21-3p
- rno-miR-21-5p
- rno-miR-212-3p
- rno-miR-214-3p
- rno-miR-216a-5p
- rno-miR-218a-5p
- rno-miR-223-3p
- rno-miR-23a-3p
- rno-miR-23b-3p
- rno-miR-23b-5p
- rno-miR-24-3p
- rno-miR-26a-5p
- rno-miR-26b-5p
- rno-miR-27a-3p
- rno-miR-27a-5p
- rno-miR-27b-3p
- rno-miR-290
- rno-miR-292-5p
- rno-miR-293-5p
- rno-miR-298-5p
- rno-miR-29a-3p
- rno-miR-29b-1-5p
- rno-miR-29b-3p
- rno-miR-29c-3p
- rno-miR-301a-3p
- rno-miR-30a-3p
- rno-miR-30a-5p
- rno-miR-30b-5p
- rno-miR-30c-5p
- rno-miR-30e-5p
- rno-miR-320-3p
- rno-miR-324-5p
- rno-miR-328a-3p
- rno-miR-338-3p
- rno-miR-344b-1-3p
- rno-miR-34a-3p
- rno-miR-34a-5p
- rno-miR-351-3p
- rno-miR-351-5p
- rno-miR-375-3p
- rno-miR-378a-3p
- rno-miR-378a-5p
- rno-miR-382-5p
- rno-miR-383-5p
- rno-miR-450a-5p
- rno-miR-455-5p
- rno-miR-494-3p
- rno-miR-497-5p
- rno-miR-500-3p
- rno-miR-664-3p
- rno-miR-672-5p
- rno-miR-676
- rno-miR-7a-5p
- rno-miR-7b
- rno-miR-92a-3p
- rno-miR-93-5p
- rno-miR-98-5p
- rno-miR-99a-5p
- rno-miR-99b-5p
- rno-miR-9a-5p
